Organism: Xenopus laevis
Source: Alliance of Genome Resources disease annotations
Evidence codes: IEA electronic annotation

Associated genes (1):
- med12.L (mediator complex subunit 12 L homeolog): implicated via orthology, IEA based on MED12 (Hsa)

Disease: Ohdo syndrome
A syndrome that is characterized by blepharophimosis, ptosis, dental hypoplasia, hearing impairment and intellectual disability.
Identifier: DOID:0060289
Synonyms: Blepharophimosis Syndrome Ohdo Type; mental retardation, congenital heart disease, blepharophimosis, blepharoptosis and hypoplastic teeth; Ohdo Blepharophimosis syndrome; Ohdo-Madokoro-Sonoda syndrome; tetra-amelia, ectodermal dysplasia, and lacrimal duct abnormality
Parent terms: is a ptosis; is a blepharophimosis; is a intellectual disability; is a congenital heart disease; is a ectodermal dysplasia; is a syndrome; is a Ectromelia
